# miR-873-5p.1 (seed CAGGAAC)

Organism: Homo sapiens
Source: TargetScanHuman 8.0
Method: default predictions from seed matches in 3' UTRs; a lower score predicts stronger repression

Members: hsa-miR-873-5p.1 GCAGGAACUUGUGAGUCUCCU

Cumulative weighted context++ score -0.4 or lower (9):
- ARGLU1 (arginine and glutamate rich 1)
- CLK3 (CDC like kinase 3)
- COX6C (cytochrome c oxidase subunit 6C)
- EGLN3 (egl-9 family hypoxia inducible factor 3)
- GCH1 (GTP cyclohydrolase 1)
- NPTN (neuroplastin)
- ROS1 (ROS proto-oncogene 1, receptor tyrosine kinase)
- RP1-170O19.20
- TUSC3 (tumor suppressor candidate 3)

Score from -0.4 to -0.2 (41):
ABCC12 AFAP1L2 ANP32B ATP2B1 BCL7A BMP7 CAMK2N1 CDC14A CDKN1C CMTM7 DPF2 E2F7 ENAH FGF5 GPRASP1 H3-3A HMOX1 HNRNPK INSIG1 JKAMP KYAT3 MATR3 MRM3 NETO1 NSUN7
NUDT3 NUP85 PCSK5 PGK1 PLA2G15 PLPP4 PPP1R3E RNASEH2B S100A16 SACK1A SH3BGRL3 TERF1 TMEM87A TNP2 TPT1 ZNF655

Score weaker than -0.2, or not scored (329):
ABAT, ABCC1, ABI2, AC079210.1, AC079354.1, AC104841.2, ADAMTS2, ADCY3, ADGRL1, ADK, AGPAT5, AHSA2P, AL033381.1, ALAD, ALG1, ANGEL2, APC, APCDD1L, APP, APPBP2, ATP8B2, BCKDK, BEAN1, BHLHA15, BHLHE41,
BMP10, BMPR1A, BMPR2, BTBD9, BTD, C1orf210, C20orf144, C3orf70, C8orf82, CACNA1I, CACUL1, CAD, CADM1, CAND1, CAPS, CASD1, CBFA2T2, CCDC9B, CCR7, CDK12, CDK16, CDKAL1, CEBPG, CELF2, CEMIP2,
CERS6, CHD8, CIITA, CKAP4, CLCF1, CLDN11, CMC1, CNNM4, COL9A2, COLQ, CPLX3, CRIM1, CSNK1G1, CTBP2, CUL2, DAAM2, DCTN3, DCUN1D3, DDX5, DDX52, DENND1A, DGKH, DHX36, DLGAP3, DNAJB5,
DNALI1, DSEL, EIF4E, EML6, ENPP1, ENTPD5, EPC1, EPG5, ERAP1, ERI1, FAM216B, FAXC, FBXO22, FBXO3, FHDC1, FHIP1A, FLJ27365, FLVCR1, FOSL2, FOXK2, FRMPD4, FXR1, FZD5, GABRB1, GCFC2,
GDAP2, GDF6, GDPD1, GDPD5, GID4, GINS2, GLI1, GNS, GOLGB1, GPBP1, GPX1, GPX3, GPX5, GRSF1, GXYLT1, HACD3, HARBI1, HDGF, HECW2, HES7, HIC2, HMGCR, HNRNPA3, HNRNPM, HOXC8,
HPCAL4, HR, HSD3B7, HSPA4L, HSPA9, HSPD1, HUNK, ICE1, IDE, IKZF3, IL23R, IMP4, INHBE, IRF2BP2, ISL2, JAKMIP2, JMJD8, JMY, KARS1, KCNIP3, KLHL11, KLHL28, KPNA3, KPNA6, LCMT2,
LCOR, LHFPL2, LIN7C, LLPH, LONRF3, LRRC14, LRRC19, LSM10, LSM11, LSM5, MAD2L1, MAML2, MAPK1, MARK4, MAX, MAZ, MCL1, MCMBP, MED1, MELK, MIEF1, MINDY2, MN1, MPST, MRE11,
MTHFD1L, MTMR11, MYEF2, NDST1, NECAP2, NEDD4L, NFIB, NFYB, NKRF, NPEPPS, NPFFR1, NPY4R, NRXN3, NUDT16L1, NUFIP2, NXF1, PADI2, PAFAH1B2, PAK4, PCNP, PDE4D, PDGFA, PDK3, PDPN, PDS5A,
PHACTR4, PI4KB, PIANP, PIGG, PLEKHM1, PLEKHO2, PLXNB2, POLR2J2, POU5F1B, PPM1L, PRCD, PRKAA1, PRKAR2A, PRMT7, PSD3, PSME3IP1, PTGR3, PXMP4, RAB22A, RAB3B, RAPGEFL1, RASA1, RASAL2, RASGRF1, RASSF4,
RAX, RBP4, REEP5, RELCH, RGP1, RGS17, RLIM, RSF1, RSPH9, RTN3, RTN4IP1, RUNX3, S1PR1, SAMD14, SAMD8, SCN3B, SEM1, SERP1, SERTAD2, SETD1A, SGIP1, SGMS2, SH2D4B, SHISA7, SIGMAR1,
SLA, SLC22A9, SLC24A2, SLC25A3, SLC30A7, SLC35F6, SLC7A6OS, SMG1, SMG6, SOCS4, SOX4, SP8, SPRED3, SPRY3, SPTBN2, SRCAP, SRRM2, STPG1, STRBP, STRN4, STX3, STX4, SUFU, SUPT3H, SWAP70,
TACO1, TBC1D30, TEAD1, TEAD3, TENM4, TET3, TFIP11, TGFB1, THUMPD1, TIMM22, TKT, TLN2, TM9SF3, TM9SF4, TMEM120B, TMEM178B, TMEM218, TMOD2, TNPO3, TNRC6B, TOMM40, TPR, TRIM25, TRIM44, TRPA1,
TRPM3, TSHZ1, TTC5, U2AF1L4, UNK, URB1, UROS, USP15, VSIG1, VTI1B, XPO4, XXbac-BPG32J3.20, YIPF5, YPEL2, YWHAE, ZBTB40, ZC3H14, ZEB1, ZFYVE27, ZMAT4, ZNF207, ZNF24, ZNF280B, ZNF532, ZNF609,
ZNF703, ZNF710, ZNF783, ZSWIM5
